GO term: carnitine transport
Species: Bos taurus
Database: Gene Ontology annotations
Description: The directed movement of carnitine into, out of or within a cell, or between cells, by means of some agent such as a transporter or pore. Carnitine is a compound that participates in the transfer of acyl groups across the inner mitochondrial membrane.
Identifier: GO:0015879
Synonyms: vitamin Bt transport
Parent terms: is a amino-acid betaine transport
Child terms with annotated genes: (R)-carnitine transport (1); carnitine transmembrane transport (4)
Aspect: biological process
Evidence codes: IEA electronic annotation; ISS sequence or structural similarity

Genes annotated directly (3):
- SLC22A16 (solute carrier family 22 member 16): involved in, IEA
- SLC22A4 (solute carrier family 22 member 4): involved in, IEA
- SLC22A5 (solute carrier family 22 member 5): involved in, IEA

Shown not to apply (1):
- SLC25A29 (solute carrier family 25 member 29): involved in, ISS

Further genes annotated to more specific terms (2):
SLC16A9, SLC22A1
